# Tim22 family (TIM22F)

Organism: Drosophila melanogaster
Source: FlyBase gene groups

Members (1):
- CG31229 (uncharacterized protein)

Identifier: FBgg0001914
Parent terms: subgroup of Tim17-related family (TIM17RF)
